gga-miR-31-3p
Gallus gallus, miRDB v6.0

Method: targets predicted by MirTarget, scored from 50 to 100; a score above 80 is most likely real

Predicted targets, score 80 to 90 (25):
- ELAVL4 (ELAV like RNA binding protein 4)
- PM20D2 (peptidase M20 domain containing 2)
- MAPK1IP1L (mitogen-activated protein kinase 1 interacting protein 1-like)
- ANKFY1 (ankyrin repeat and FYVE domain containing 1)
- ATP13A5 (ATPase 13A5)
- CDKL5 (cyclin dependent kinase like 5)
- GOLIM4 (golgi integral membrane protein 4)
- LOC107049103 (proline-rich protein 36-like)
- VAT1L (vesicle amine transport 1 like)
- PPARA (peroxisome proliferator activated receptor alpha)
- SCG5 (secretogranin V)
- MAPK8IP3 (mitogen-activated protein kinase 8 interacting protein 3)
- RNF2 (ring finger protein 2)
- TRIM58 (tripartite motif containing 58)
- CUX2 (cut like homeobox 2)
- STEEP1 (STING1 ER exit protein 1)
- CD99 (CD99 molecule (D blood group))
- UBXN2B (UBX domain protein 2B)
- KLF13 (Kruppel like factor 13)
- MFSD1 (major facilitator superfamily domain containing 1)
- NPAT (nuclear protein, coactivator of histone transcription)
- RAI14 (retinoic acid induced 14)
- RXFP1 (relaxin/insulin like family peptide receptor 1)
- KIAA0319 (KIAA0319)
- ZW10 (zw10 kinetochore protein)

Predicted targets, score 90 to 100 (12):
SLC5A11 HEATR3 PCASP3 SNAP29 SMYD3 MFAP3L FRS2 SDHA OLFM1 MRPS9 ZRANB3 STRBP

Transcript models since retired from RefSeq, score 80 or more (19):
XM_015275552, XM_015279095, XM_015298092, XM_004947944, XM_015275227, XM_015292763, XM_015291591, XM_015289942, XM_004935632, XM_015290799, XM_015285386, XM_015275551, XM_015273207, XM_015277389, XM_015275556, XM_015298091, XM_015298090, XM_015295971, XM_417347
